Bowen-Conradi syndrome
Caenorhabditis elegans, Alliance of Genome Resources disease annotations

A syndrome that is characterized by growth delays, failure to thrive and malformations of the head and face that results in infantile death, has material basis in homozygous mutation in the EMG1 gene on chromosome 12p13.

Identifier: DOID:0050684
Synonyms: Bowen-Conradi Hutterite syndrome; Bowen Hutterite syndrome; BWCNS
Parent terms: is a autosomal recessive disease; is a syndrome; is a Fetal Growth Retardation; is a Psychomotor Disorders
Evidence codes: IEA electronic annotation

Associated genes (1):
- emg-1 (Ribosomal RNA small subunit methyltransferase nep-1): implicated via orthology, IEA based on EMG1 (Hsa), EMG1 (Sce), Emg1 (Mmu)
